Left ventricular noncompaction
Homo sapiens, DisGeNET, curated associations

UMLS: C1960469
Class: Disease or Syndrome

Associated genes (14):
- MYH7 (myosin heavy chain 7): score 0.47; ORPHANET; 1 papers
- MYBPC3 (myosin binding protein C3): score 0.43; ORPHANET; 1 papers
- ACTC1 (actin alpha cardiac muscle 1): score 0.41; ORPHANET; 1 papers
- LMNA (lamin A/C): score 0.41; ORPHANET; 0 papers
- PRDM16 (PR/SET domain 16): score 0.41; ORPHANET; 1 papers
- DTNA (dystrobrevin alpha): score 0.40; ORPHANET; 1 papers
- MIB1 (MIB E3 ubiquitin protein ligase 1): score 0.40; ORPHANET; 1 papers
- TNNT2 (troponin T2, cardiac type): score 0.31; ORPHANET; 1 papers
- TPM1 (tropomyosin 1): score 0.31; ORPHANET; 1 papers
- LDB3 (LIM domain binding 3): score 0.31; ORPHANET; 0 papers
- PLEKHM2 (pleckstrin homology and RUN domain containing M2): score 0.31; ORPHANET; 1 papers
- PKP2 (plakophilin 2): score 0.30; ORPHANET; 1 papers
- MYH7B (myosin heavy chain 7B): score 0.30; ORPHANET; 1 papers
- MIB2 (MIB E3 ubiquitin protein ligase 2): score 0.30; ORPHANET; 1 papers
